Organism: Rattus norvegicus
Source: miEAA, GO Annotations indirect mature

microRNAs (7):
rno-let-7a-5p, rno-miR-1-3p, rno-miR-125a-3p, rno-miR-125a-5p, rno-miR-181d-3p, rno-miR-378a-3p, rno-miR-455-5p

microRNA set: positive regulation of nitric-oxide synthase activity (GO:0051000)
